Organism: Homo sapiens
Source: ChEA3 tissue library, all tissues
Content: genes co-expressed with the factor in samples of this tissue

Co-expressed genes (300):
THAP12P8, RP11-662B19.1, LIG4, CEP126, FNIP1, RP11-573G6.2, RP11-330C7.3, GXYLT1P4, GCNT4, ZNF283, RP11-460G11.2, PRXL2C, GXYLT1P3, TMED4, PEMT, RPL17P19, PTEN, ZNF546, FTCDNL1, DDHD2, MARK1, ERLN, CMTR2, SUGT1, RP11-555K12.1,
FAM86B2, MISO1, RP4-809F18.1, SLC41A2, ZIM3, RPL7L1P1, GSTA4, AMN1, EYS, PHTF2, NCMAP, AL365202.1, TIAL1, UGGT2, SLC14A1, ABCA5, C10orf95, TRIM73, ZNF619, RP11-33B1.1, RP11-515E23.1, RP11-182N22.7, ZNF487, RP11-15G8.1, TCF23,
TRAPPC2, OTUD6A, C2orf81, COMMD3, BBIP1, KRT18P5, RP11-566K19.12, FOXL2NB, CXXC4, SEC22B, COX18, SLC22A11, PDE6A, OPRD1, R3HDM2, NECAB1, TMEM236, LRIG2, CTC-281F24.3, MCOLN3, SYT10, AP006285.1, AP006285.2, ZC2HC1C, GOLGA8VP,
VWA5B1, PGM5P4, TGDS, RP5-1000K24.2, MRLN, MRPS31P5, CYP3A43, NPFFR1, HEATR4, PGBD4, UBE2B, RP11-113D6.10, STRC, AL645728.1, ZNF677, ZNF736P9Y, C12orf60, RP11-449H3.2, TSLIG3C, NAA20, CTB-159G17.3, TM2D1, GSTO2, NEUROD1, PLPPR4,
CFAP68, C2orf92, FRMPD3, KB-1090H4.2, NUDT19, C9orf85, ZNF492, DDX25, ACTR6, AC005176.2, PLIN5, PAAF1, ZNF774, TRIM68, RP11-134E15.2, ATP6V1D, CR848007.2, FER1L5, LYRM2, FFAR4, DOCK8-AS1, RNF222, AP003068.18, DAND5, GPR83,
CFAP221, DRC8, RP11-551L14.4, MSANTD3-TMEFF1, CARMIL1, PPP1R9A, RP11-286N22.8, VWA7, RP11-229P13.2, ZNF197, ZNF568, IZUMO2, RP11-266L9.1, SLC19A4P, CTD-2542C24.2, RP11-58E21.1, C12orf76, YWHAQP5, RIMBP2, SERF1A, RPS4XP15, STMN1, L3MBTL1, ZNF684, HCAR1,
RRH, C17orf75, CTD-2245F17.3, RPL7P4, DNAJC24, RP11-484L7.2, ZNF793, SMARCE1, ZNF674, CA5A, ATP1A4, RRN3P1, TYW5, ZNF626, MYO16, UBE2D4, SEC11C, AC008072.1, CFAP97D1, KRT42P, NDUFA5P3, SYTL5, ZNF19, HMGB3P14, TGM7,
KB-1980E6.2, CDH12, ZNF382, RP11-307A17.2, RP11-492D6.3, CRPPA, CATSPER2, ANAPC13, CFAP92, HEPACAM2, OR7D2, GPX6, TMEM17, MOB1B, LHFPL5, ZNF713, TRMT11, RP5-1063M23.3, RIN2, POLN, RAD52, AC007040.11, USHBP1, SLC30A4, RP11-483G21.3,
TOGARAM2, RPL7P57, RPL21P135, RP5-859M6.1, TRMT10B, TRA2A, RP11-462D18.2, ZNF271P, RGS17, ASXL3, ZNF556, CCDC38, SST, KLF3P1, MTND1P10, CMB9-22P13.1, ZNF791, RP1-27O5.3, ZNF28, ZNF17, ADGRD2, GLIPR1L2, PDXDC2P, TMEM213, ZNF99,
CCDC163, OLA1P3, PPIAP28, ZBTB8B, PPIP5K2, ANKRD10, SCG5, ZNF785, GOLGA6L9, FAM76A, PHKG1, TCEANC2, ZNF891, ACAT1, ADAM29, ZDHHC15, KIF6, KCNG4, KCNC2, CACNB2, EIF4E3, LYRM7, CEP41, LRRC37A17P, ANKRD40,
ACKR2, RAD51D, PRR19, HSP90AB7P, VPS41, ELAPOR1, FGD5P1, HTN1, AC090505.5, PTGR2, RP11-2I17.1, USP49, PNPLA1, SKP1, POTEC, RP1-34L19.1, RPL23AP51, P2RX5-TAX1BP3, RPAIN, ZDHHC17, BLOC1S3, RP11-157J24.1, AC005086.1, RP1-179N16.3, PLA2G4C,
SIRT5, GALR1, RP11-15B17.2, CNR2, RPL17P17, AC008074.1, KIR3DX1, GTF2IRD2, NUGGC, FAM9B, RP11-1016B18.1, CRX, ODAPH, PACRGL, PKD2L2, TMEM80, BTBD16, PPIEL, TXNL1, ICA1L, MORN3, AKR1B15, SRP14, LRRC36, HSD17B14

Transcription factor: ZNF596 (zinc finger protein 596)
